Organism: Rattus norvegicus
Source: Rat Genome Database disease ontology annotations
Evidence codes: ISO sequence orthology; ISS sequence or structural similarity

Genes annotated directly (10):
- Cyp1b1 (cytochrome P450, family 1, subfamily b, polypeptide 1): ISO from ClinVar PMID:17164573
- Efemp1 (EGF-like fibulin extracellular matrix protein 1): ISO from ClinVar PMID:28492532
- Foxc1 (forkhead box C1): ISO from ClinVar PMID:32832252
- Frem2 (FRAS1 related extracellular matrix 2): ISO from ClinVar PMID:25741868
- Ifih1 (interferon induced with helicase C domain 1): ISO from ClinVar PMID:25620204
- Kcnq2 (potassium voltage-gated channel subfamily Q member 2): ISO from ClinVar PMID:25741868
- Myoc (myocilin): ISO from CTD; ISO from OMIM; ISO from ClinVar PMID:10330365; 10 more | susceptibility, ISO PMID:17893664
- Nf1 (neurofibromin 1): ISO from ClinVar PMID:25741868
- Pax6 (paired box 6): ISS from MouseDO
- Vldlr (very low density lipoprotein receptor): ISO from ClinVar PMID:25741868

Disease: juvenile glaucoma
A primary open angle glaucoma early age of onset, rapidly progressive with more severely elevated and fluctuating intraocular pressures.
Identifier: DOID:1068
Synonyms: Glaucoma 1, Open Angle, A; glaucoma of childhood; GLC1A; MYOC-RELATED CONDITION
Parent terms: is a autosomal dominant disease; is a primary open angle glaucoma
